mitotic DNA replication checkpoint signaling
Arabidopsis thaliana, Gene Ontology annotations

A signal transduction process that contributes to a mitotic DNA replication checkpoint.

Identifier: GO:0033314
Synonyms: mitotic cell cycle DNA replication checkpoint; mitotic DNA replication checkpoint; S-M checkpoint; S-M DNA replication checkpoint; signal transduction involved in S-M checkpoint
Parent terms: is a DNA replication checkpoint signaling; is a mitotic DNA integrity checkpoint signaling; is a mitotic G2/M transition checkpoint
Aspect: biological process
Evidence codes: IBA biological aspect of ancestor; IEA electronic annotation

Genes annotated directly (4):
- AT5G52950 (LIM domain protein): involved in, IEA; IBA
- AT3G02860 (zinc ion binding protein): involved in, IBA
- AT1G77620 (P-loop containing nucleoside triphosphate hydrolases superfamily protein): involved in, IBA
- ATRAD17 (RADIATION SENSITIVE 17): involved in, IBA
